Organism: Homo sapiens
Source: Probes & Drugs

Targets (5):
- RAB9A (RAB9A, member RAS oncogene family): biochemical pActivity 6.05
- NPC1 (NPC intracellular cholesterol transporter 1): biochemical pActivity 6.35
- AMPC: biochemical pActivity 5.7
- RORC (RAR related orphan receptor C): biochemical pActivity 4.95
- CA12 (carbonic anhydrase 12): biochemical pActivity 5.75

Compound: N-Benzoylmethyl saccharin
